ABIRATERONE
Homo sapiens, Probes & Drugs

Targets (5):
- CYP11B2 (cytochrome P450 family 11 subfamily B member 2): biochemical pActivity 5.76
- CYP11B1 (cytochrome P450 family 11 subfamily B member 1): biochemical pActivity 5.79
- CYP17A1 (cytochrome P450 family 17 subfamily A member 1): biochemical pActivity 7.02
- CYP3A4 (cytochrome P450 family 3 subfamily A member 4): biochemical pActivity 5.57
- CYP21A2 (cytochrome P450 family 21 subfamily A member 2): biochemical pActivity 6.53
